Organism: Homo sapiens
Source: Probes & Drugs

Targets (13):
- ATM (ATM serine/threonine kinase): biochemical pActivity 6.15
- FFP: biochemical pActivity 4.15
- KDM4E (lysine demethylase 4E): biochemical pActivity 4.95
- KMT2A (lysine methyltransferase 2A): biochemical pActivity 5.3
- MAPK1 (mitogen-activated protein kinase 1): biochemical pActivity 4.85
- MAPT (microtubule associated protein tau): biochemical pActivity 5.68
- MEN1 (menin 1): biochemical pActivity 5.3
- POLB (DNA polymerase beta): biochemical pActivity 4.75
- PTPN11 (protein tyrosine phosphatase non-receptor type 11): biochemical pActivity 4.9
- RORC (RAR related orphan receptor C): biochemical pActivity 4.85
- SKA: biochemical pActivity 4.79
- TGR: biochemical pActivity 4.35
- THRB (thyroid hormone receptor beta): biochemical pActivity 4.25

Compound: PD232682
